# GW876019X

Organism: Homo sapiens
Source: Probes & Drugs

Targets (8):
- CDC42 (cell division cycle 42): inhibitor; biochemical pActivity 5.68
- CSNK2A1 (casein kinase 2 alpha 1): inhibitor; biochemical pActivity 5.82
- CSNK2A2 (casein kinase 2 alpha 2): inhibitor; biochemical pActivity 5.65
- CSNK2A3 (casein kinase 2 alpha 3): inhibitor; biochemical pActivity 5.82
- NQO2 (N-ribosyldihydronicotinamide:quinone dehydrogenase 2): inhibitor; biochemical pActivity 5.94
- PRKD2 (protein kinase D2): inhibitor; biochemical pActivity 6.13
- PRKD3 (protein kinase D3): inhibitor; biochemical pActivity 5.82
- TGFBR1 (transforming growth factor beta receptor 1): inhibitor; biochemical pActivity 5.93; cellular pActivity 6.42
